Cell type: T cell, Rectum, Rectal cancer
Species: Homo sapiens
Database: CellMarker 2.0
Cell Ontology: CL:0000084
Papers: Inflammatory fibroblasts mediate resistance to neoadjuvant therapy in rectal cancer. Cancer cell 2022 (PMID 35120600)
Tissue: Rectum
Condition: Rectal cancer

Marker genes (4):
- CD3: experiment (PMID 35120600)
- CD4 (CD4 molecule): experiment (PMID 35120600)
- CD8A (CD8 subunit alpha): reported as CD8; experiment (PMID 35120600)
- FOXP3 (forkhead box P3): experiment (PMID 35120600)
